GO term: homogentisate 1,2-dioxygenase activity
Species: Xenopus tropicalis
Database: Gene Ontology annotations
Description: Catalysis of the reaction: homogentisate + O2 = 4-maleylacetoacetate + H+.
Identifier: GO:0004411
Parent terms: is a oxidoreductase activity, acting on single donors with incorporation of molecular oxygen, incorporation of two atoms of oxygen
Aspect: molecular function
Evidence codes: IBA biological aspect of ancestor; IEA electronic annotation

Genes annotated directly (1):
- hgd (homogentisate 1,2-dioxygenase): enables, IEA; IBA
